Organism: Homo sapiens
Source: Alliance of Genome Resources disease annotations
Evidence codes: IAGP association of genotype and phenotype; IEA electronic annotation

Associated genes (6):
- ACTG2 (actin gamma 2, smooth muscle): implicated via orthology, IEA based on Actg2 (Mmu) | implicated, IAGP
- CHRM3 (cholinergic receptor muscarinic 3): implicated via orthology, IEA based on Chrm3 (Mmu)
- LMOD1 (leiomodin 1): implicated, IAGP | implicated via orthology, IEA based on Lmod1 (Mmu), lmod1a (Dre)
- MYH11 (myosin heavy chain 11): implicated via orthology, IEA based on myh11a (Dre) | implicated, IAGP
- MYL9 (myosin light chain 9): implicated, IAGP
- MYLK (myosin light chain kinase): implicated, IAGP

Disease: megacystis-microcolon-intestinal hypoperistalsis syndrome
A syndrome that is characterized by marked dilatation of the bladder and microcolon and decreased intestinal peristalsis.
Identifier: DOID:0060610
Synonyms: Berdon syndrome; idiopathic intestinal pseudoobstruction; infantile visceral myopathy; megacystis-microcolon-intestinal hypoperistalsis syndrome, MMIH; megaduodenum and/or megacystis; MMIH
Parent terms: is a intestinal pseudo-obstruction; is a syndrome; is a Familial Visceral Myopathy; is a Multiple Abnormalities
